TAL1 (TAL bHLH transcription factor 1, erythroid differentiation factor)
Homo sapiens, ChEA3, Enrichr query co-occurrence library

Content: the 300 genes that most often appear with the factor in gene lists submitted for enrichment analysis

Co-occurring genes (298):
GATA2, DLEC1, LMO2, FLI1, ANK1, EGR1, MYC, RUNX1, TINAGL1, ETS1, JUN, GATA1, FOS, IKZF1, NFE2, LYL1, CA2, KLF4, GATA3, NCOA3, SNCA, CCND1, MYB, BHLHE40, VWF,
AURKB, KLF1, ERG, EBF1, KIT, PXDN, PLPPR3, HOOK2, CCND2, EDNRB, ATF3, PTP4A3, FLT1, CXCL10, ZBTB16, SLC4A1, GFI1B, EPAS1, CDKN1A, CD36, CXCR4, MEF2C, TNS1, ESAM, IRF8,
SPI1, MEIS1, STAT3, AQP1, PTGS1, CD34, MECOM, HOOK1, ITGB3, ITGA2B, SPARC, LEF1, S1PR1, FN1, THBS1, EGR2, ITGB2, GYPC, CAVIN2, CXCL12, VIM, DDR2, PRKAR2B, HLX, MAF,
TFRC, NOTCH1, LAPTM5, ZEB2, TENT5C, BCL11A, RGS18, MRTFA, TIMP3, KDR, IGFBP5, CD93, CEBPB, NFIA, PRDM1, CDH5, JUNB, PDGFRA, CEBPA, ANXA1, HHAT, CLU, TMCC2, TOX4, HECA,
ALAS2, TCF7L2, PDGFB, MAFB, SGK1, PTPRC, MMP9, CD44, ID3, F2R, DUSP12, TIE1, C1QB, C1QA, EFNA2, LRIG1, GNG11, HHEX, SLC40A1, ITGA4, KLF2, NR4A2, CPA4, IRF1, ID2,
SLC25A37, SOX17, WT1, STAB1, TEK, XK, BCL6, TGFBI, TGM2, ADAMTS1, TNFRSF1B, SELENBP1, DUSP6, PECAM1, ID1, VSIG2, E2F2, RUNX3, PPARG, FOSB, MYCN, CEBPD, NFIB, SLC2A1, STAT5A,
CD74, CD53, TGFBR2, GMPR, LPL, IGF1, CBFA2T3, SHE, TXNIP, TMOD1, ZEB1, THBD, CTSS, EPOR, ESR1, CSF2RB, ITGA6, CYP1B1, LGALSL, CD84, FCER1G, ARHGDIB, RCSD1, PDZK1IP1, BLVRB,
NFIX, ACVRL1, GFI1, ENG, TRAF3, CLDN5, INPP5D, GADD45A, CAV1, NR2F2, NRP1, MYLK, NFATC1, PBX1, CSF1R, SOX6, COL1A1, ALOX5AP, HEMGN, TBX2, RRM2, PLEK, C3, NR5A1, CD9,
GJA1, COL4A1, FOXO3, CHEK2, SOCS3, F13A1, CCN1, CXXC1, PTPRB, LGALS3, S100A9, SMAD3, SLC39A8, C1QC, FGD5, CX3CR1, BTG2, NR4A1, CACNA1A, TNFAIP2, ETS2, PEAR1, RGS10, ZFP36L1, ANGPT1,
S100A4, EBF3, TPM1, PRKCH, SOX7, SEPSECS, APOE, CCL2, ARAP3, RGCC, PAX6, EMP1, ANXA2, FOXO1, BCL2L1, PRKCB, MMP2, EGR3, PDGFRB, BCL2, MGLL, PLPP3, CELSR1, COLEC11, MYL9,
MKI67, DDIT4, FANCA, CSF3R, AKAP12, DMTN, CD14, RASGRP2, STAT1, PTGS2, S100A8, CD38, ITGAM, RSAD2, IRF4, FYB1, TYROBP, ICAM1, BCL6B, SELENOP, PF4, TBX3, SPTB, HPGD, FOSL2,
ALDH1A2, RHOJ, LMNA, KLF6, FOXC1, SYK, ANXA3, TCF7L1, NPRL3, CTDSP2, NCF4, S100A6, SFRP1, SOX9, IFITM3, SMAD6, LONP1, RHAG, ZFP36L2, PAX5, ATP1B2, AHNAK, RGS2
